Gene set: PMC8477535-12943 2021 1419 MOESM11 ESM.xlsx-Mal Clone Follow Up Vs patch-Unnamed 0
Species: Homo sapiens
Database: Enrichr library Rummagene signatures
Study: PMC8477535
Set type: gene sets mined from supplementary tables of open-access papers
Resource: https://rummagene.com/

Labelled up (349):
A1BG, ADAM10, AHNAK, AHR, ALDOA, ALOX5AP, AMD1, ANKRD12, ANKRD28, ANXA1, ANXA2, ANXA2P2, ANXA5, ARHGDIB, ARID5B, ATF4, ATP2A1, ATP5F1E, ATP5F1EP2, ATP5ME, ATP5MJ, BHLHE40, BIN1, BIRC3, BRD2,
BSG, BTG1, C1QBP, CAPG, CAPZB, CASP8, CAST, CCL17, CCL18, CCL19, CCL3, CCL3L1, CCL3L3, CCND2, CCR2, CD27, CD3E, CD44, CD63, CD69, CD7, CD70, CD9, CD96, CDK6,
CDKN1A, CDKN1B, CDKN2A, CEMIP2, CIRBP, CISH, CITED2, CKLF, CLDND1, CLK1, CLU, CNBP, CNOT6L, COX17, COX7B, CREM, CSDE1, CST3, CXCR4, CXCR6, CYBA, CYP2R1, CYTIP, DAZAP2, DDIT4,
DDT, DDTL, DDX17, DNAJA1, DNAJB1, DNAJB6, DOK2, DRC9, DUSP1, DUSP10, DUSP2, DUSP4, DUT, EEF1A1, EEF1A1P5, EEF2, EIF1, EIF1AX, EIF1AY, ETV1, FASLG, FCER1G, FGFBP1, FKBP5, FOSB,
FOXP2, FRMD4B, FSCN1, FTH1, FXYD1, FXYD2, GAPDH, GEM, GIMAP1, GIMAP4, GIMAP6, GIMAP7, GLIPR1, GPBP1, GPR174, GSPT1, GSTK1, GSTP1, GTF2B, GYG1, GZMB, GZMH, H1-10, H2AX, H3-3A,
H3-5, HERPUD1, HERPUD2, HLA-DRA, HLA-DRB1, HLA-DRB3, HLA-DRB4, HLA-DRB5, HNRNPAB, HNRNPD, HSP90AA1, HSP90AA4P, HSPA1A, HSPA1B, HSPA8, HSPB1, ID3, IDS, IER2, IFITM2, IFITM3, IFNG, IL22, IL2RA, IRF1,
ITGAE, ITGB1, ITK, ITM2B, ITPR1, IVNS1ABP, JAML, JMJD6, JUNB, KHDRBS1, KLF6, KLRB1, KLRC1, KLRC4, KRT1, KRT10, KRT14, KRT5, KRT81, KRT86, LAGE3, LAPTM5, LAT2, LDHA, LGALS1,
LGALS3, LGALS7, LGALS7B, LMNB1, LMO4, LPAR6, LSP1, LTB, MAL, MBNL2, MDFIC, MIIP, MLEC, MRPL23, MRPS34, MSC, MT-ATP6, MT-ATP8, MT-CO2, MT-ND3, MT-ND4L, MT-ND5, MT-ND6, MT1X, MT2A,
MT3, MTDH, MTLN, MTSS1, MYADM, MYCBP2, MYO7A, NBAS, NCOR2, NDUFA1, NDUFA11, NDUFA3, NDUFB1, NDUFC1, NF1, NIBAN1, NOP53, NR4A1, NR4A2, NTRK2, OSTF1, PABPC1, PABPC3, PAK2, PDE4B,
PDE4D, PET100, PFKFB3, PGAM1, PGAM4, PGK1, PHTF2, PKM, PLP2, PNRC1, POLR2L, PPP1R15A, PPP1R2, PPP1R2B, PPP1R2P1, PRDM1, PRDX1, PRNP, PTHLH, PTMA, PTTG1, PTTG2, PTTG3P, RCBTB2, RGS1,
RGS16, RGS2, RHBDD2, RHOA, RHOC, RNASEH2B, RNF19A, ROMO1, RPL37, RPL37A, RPL37AP8, RPL38, RPL39, RPS2, RPS20, RPS21, RPS27, RPS27L, RPS28, RPS29, RPS8, RSRP1, RTKN2, RTN4, RUNX2,
S100A8, SAMSN1, SARAF, SAT1, SCML4, SDCBP, SDF4, SEMA4D, SERP1, SERTAD1, SFPQ, SH3BGRL3, SLA, SLC2A14, SLC2A3, SLC75A1, SLIRP, SNRNP70, SNX20, SPOCK2, SPTAN1, SRGN, SSR2, STAT1, STAT3,
STK17B, STOM, SURF4, TAGAP, TAGLN2, TANK, TCF25, TENT5C, TERF2IP, TGIF1, THEMIS, TMA7, TMA7B, TMEM165, TMPRSS11E, TMUB1, TNF, TNFAIP3, TNS3, TOB1, TOMM7, TPI1, TRADD, TRIR, TSC22D3,
TUBA1A, TUBA4A, TXK, UBB, UBC, UGP2, UQCRQ, VAMP2, VPS51, WSB1, XBP1, XCL1, XCL2, YBX1, YDJC, ZC3H12A, ZC3HAV1, ZFHX3, ZFP36, ZFP36L1, ZFP36L2, ZNF267, ZNF683, ZNF800
